Organism: Homo sapiens
Source: miEAA, miRBase Seed family mature

microRNAs (1):
hsa-miR-3124-3p

microRNA set: CUUUCCU
